Organism: Homo sapiens
Source: Enrichr library DisGeNET
Set type: genes associated with a disease
Resource: https://www.disgenet.org

Genes (14):
ALG9 COL2A1 DYNC2H1 DYNC2I1 DYNC2I2 FGFR2 FGFR3 IFT80 LBR PTH1R SLC26A2 TRIP11 TRPV4 WDR35

Gene list: Lethal skeletal dysplasia
